Organism: Homo sapiens
Source: ChEA3, GTEx co-expression library
Content: the 300 genes whose expression follows the factor's most closely across GTEx samples

Co-expressed genes (300):
NFIL3, MAFF, CSRNP1, DCUN1D3, ITPRIP, RELA, JUNB, PNRC1, MAPK7, CHD1, CEBPD, ZBTB21, SNORD10, CDKN1A, SLC10A3, MAP3K8, MIDN, ITPKC, PIM1, TGIF1, ABHD10, FRS3, CHSY1, ZNF410, PPP1R15B,
SIRT3, NXT1, SNORA48, SMURF1, CCDC106, UGCG, CEBPB, ETF1, PPRC1, EIF4A3, RNF122, OTUD6B-AS1, TMEM161B-DT, MKKS, COA5, PER1, KCTD20, FAM169A, TIPARP, ADAMTS1, FAM217B, KLF6, KHDC1, MYC, CNOT12,
PLK3, NAP1L4, DYNLL2, USP36, JOSD1, PSME3IP1, CCNT1, CCNL1, TCEA2, ARV1, HECA, AFF4, THOP1, MCL1, ADORA1, SPATA2, SERTAD1, KIF3A, SEC61A2, ATP6V0E2, METRNL, YWHAE, CALM2, BRD4, KBTBD6,
MLST8, LDLR, VPS37D, ZNF331, TNFRSF1A, CXXC4, KLF3, AP3M2, AEBP2, ERI3, ATP5IF1, RNFT2, EVI5L, AP2B1, HBP1, NAT14, SERTAD3, ABAT, TCEAL5, DENND6B, ARL3, CBX1, STAT3, RABL6, C3orf18,
OCIAD1, RPS6KL1, CCDC88A, MAPK1IP1L, SUSD6, SBNO2, ZNF302, BCOR, DCTN1, ARID5B, SERP2, ZNF800, MORN4, GET1, RBM7, NAPEPLD, ELL2, RAP1B, SNORA70, C11orf96, ARNT, ZNF428, ABI2, TDRKH, GNAO1,
ACSL6, HDAC11, RIMKLA, PSIP1, ALDH5A1, CHST10, SDE2, RNF220, FAM216A, EFR3B, C16orf46, ELF1, REEP2, ABCB9, SEC24B, SLC2A11, ABHD8, LINC01265, WASF2, MRFAP1L1, NDEL1, STK3, CMC2, TBC1D24, MPP2,
IQCE, MAPK9, TRIM37, TNFRSF10A, CDIP1, CADM1, RAB39B, ATP1B3, TTBK1, LMNA, UPF3A, CD99P1, AVPR1A, NOL4, DDX3X, SNORA27, FAM168A, JAG1, THYN1, FSD1L, TMBIM1, RBMS1, UROS, NFE2L2, CACNG7,
PIN1, ETS2, CAMTA1, AMZ2P1, ASIC1, C12orf76, PRKCZ, CCDC92, MID2, KIF3B, CSMD1, MEGF8, AVPI1, GDAP1, GDPD1, EVA1C, TUSC2, TRAF3IP2, KIF1A, DZIP3, MAPT, KIAA0408, EIF4A1, FOXRED1, DOCK3,
MED15, ZNF582-DT, METTL6, EHMT2, KLHL22, ZCCHC17, APC2, DNAL1, CNNM1, ZC3H12A, ANK2, SNX33, SYT11, NR4A3, SCAMP5, WTAP, IQGAP1, PGBD5, AASDHPPT, CADM2, MAPRE3, SNORA52, TCEAL2, IGIP, CTBP1,
SERPINB8, VGLL4, SH3BP5, PARD6A, BRINP1, KCNQ2, CACNA1B, FSD1, LANCL2, PPP1R3F, PHYHIPL, STAT6, CNOT6L, BAIAP2-DT, KAT6A, CTNND2, SPHK2, HAGHL, ATXN3, FBXW4P1, PPP1R3E, ATAT1, TINF2, SIK1, RNF217,
KLF8, ZNF407-AS1, KIAA0319, SOCS3, NF2, CPT1C, FBXO44, IQCK, DISP3, BRINP3, ACTN4, BTRC, DNAJC18, TRIM2, AMZ2, RNF169, TNIK, ROGDI, ERV3-1, DPP6, FAM241B, GADD45B, VSTM2B, BEX4, MAP7D2,
MATR3, CRISPLD2, SNRNP25, LRRC4B, STMN1, STK24, CEND1, OSMR, ARF6, CDK2, SHANK2, KIF5C, FAIM2, INAFM1, RIPK1, RHOB, STMN3, HNRNPA0, B4GALT1, BEND6, COQ10B, CBX5, BIN3, MIR9-3HG, ARHGDIG

Transcription factor: FOSL2 (FOS like 2, AP-1 transcription factor subunit)
